PMC7966680-mmc2.xlsx-Treg Signature-Down
Homo sapiens, Enrichr library Rummagene signatures

Study: PMC7966680
Set type: gene sets mined from supplementary tables of open-access papers
Resource: https://rummagene.com/

Labelled down (253):
TGFBI, OAS3, TCF7, TXLNA, HSP90B2P, LIMS1, EMB, SYTL2, KLRB1, ST3GAL1, ANXA6, GCSAM, TMEM156, SUSD6, CYB561, RBMS1, ASAP1, IL7R, STOM, SLC40A1, MVP, CR1, CD200R1, TAGAP, CD40LG,
CD84, CCDC57, WNT10B, NCOA7, PRR5L, SSR3, CCDC184, APOL4, SLC38A12, CFLAR, EPHA4, DENND5A, PLCB1, RAPGEF1, KIAA0319L, WDR82, DZIP3, NOD2, TESPA1, HELB, AMPD2, INPP4B, CD274, SEMA4D, CD226,
PTGER4, C1GALT1, TSPAN2, ZNFX1, STK26, ST6GALNAC1, APOL1, S1PR1, GPR171, GPR183, GAB3, MSN, CDC14A, PSTPIP1, HSP90B1, SLAMF7, GTF2H1, PLXND1, RCN1, NSG1, PLEKHG3, ERAP1, STX17, AHI1, CFH,
IL12RB1, TPPP, ABCA7, SMAD5, SCML4, PASK, TIPARP, HYOU1, CDC42SE2, BLMH, ARMH1, THBS4, ITGA4, OLA1, LPGAT1, CRYBG3, BHLHE40, MYBL1, XPNPEP1, CR1L, RADX, SLC4A10, ADAM19, RARG, MCOLN2,
CD5, DOCK9, SPTBN5, EEPD1, MAP3K4, GLB1L3, MAF, SPECC1, ANXA1, TMEM71, CD300A, DLEC1, TRAT1, CD96, SEC61A1, A2M, WNT1, NFIA, KLF6, ABCB1, RUFY3, RAP1GAP2, TBXAS1, PPP2R5C, CPT1A,
TNFAIP8, SERINC5, MGAT5, DPP4, RASSF2, FOSB, MGAT4A, ACE, APOL2, LPIN2, IMMT, LY75, USP36, CCND2, RFC1, TNFSF8, OSBPL3, ITGB2, NT5DC3, HACL2, PLEK, CNN2, CARD11, TSPAN18, LCP1,
BTLA, NELL2, CISH, AXIN2, CD82, ITGAL, AGO4, TNFAIP3, ANK3, CLIC5, RAI14, F11R, FKBP11, CALR, RTL6, VCL, LPP, AUTS2, TENM1, AP5M1, CROT, SLC2A3, CYSLTR1, KIAA1671, KLF12,
PER1, ODF2L, ACAP1, ZC3HAV1, FKBP5, AHNAK, IFI44L, STMN3, PTPN13, MYO6, HIPK2, IFI44, AMPD3, KLHL5, ANKRD55, LGALS3BP, ELMO1, JAK3, PDIA4, UST, ERN1, DST, CHD7, NLRP3, TMEM45B,
MPZL3, FBXL8, SMAP1, SLCO3A1, P4HB, ACSL6, COLQ, ALS2CL, CD200R1L, B4GALT1, DHCR7, KIAA0513, PDCD4, AP3M2, APOL3, FYB1, OPTN, CNIH4, PTGDR, PCNX2, PDLIM1, TUBB4A, GLIPR1, MPP7, STAT3,
AFF1, KIF21A, PARP8, MYADM, FOS, ZAP70, NR3C1, NIN, FAR2, ETV6, CTSB, RELL1, PFKP, MBD5, CCSER2, SLC2A14, PLXDC1, SPON1, TPD52, OSM, SH2B3, PARP11, VIM, CD4, USP46,
SLC75A1, LY75-CD302, P2RX7
